GO term: regulation of necroptotic process
Species: Canis lupus familiaris
Database: Gene Ontology annotations
Description: Any process that modulates the rate, frequency or extent of a necroptotic process, a necrotic cell death process that results from the activation of endogenous cellular processes, such as signaling involving death domain receptors or Toll-like receptors.
Identifier: GO:0060544
Parent terms: is a regulation of programmed necrotic cell death
Regulates: regulates necroptotic process
Child terms with annotated genes: positive regulation of necroptotic process (3); negative regulation of necroptotic process (8)
Aspect: biological process
Evidence codes: IBA biological aspect of ancestor; IEA electronic annotation

Genes annotated directly (1):
- SPATA2 (spermatogenesis associated 2): involved in, IBA; IEA

Genes annotated directly: involved in, IEA (5):
BIRC2, RIPK1, CFLAR, CYLD, BIRC3

Further genes annotated to more specific terms (8):
ARHGEF2 CASP8 CAV1 MUTYH PELI1 RIPK3 SLC25A4 ZBP1
